microRNA: gga-miR-146c-3p
Species: Gallus gallus
Database: miRDB v6.0
Method: targets predicted by MirTarget, scored from 50 to 100; a score above 80 is most likely real

Predicted targets, score 80 to 90 (29):
- ADAMTS19 (ADAM metallopeptidase with thrombospondin type 1 motif, 19)
- CIMIP2A (ciliary microtubule inner protein 2A)
- CLPTM1L (CLPTM1 like)
- CMC2 (C-x(9)-C motif containing 2)
- DIP2A (disco interacting protein 2 homolog A)
- GFOD1 (glucose-fructose oxidoreductase domain containing 1)
- HGSNAT (heparan-alpha-glucosaminide N-acetyltransferase)
- HTR2C (5-hydroxytryptamine receptor 2C)
- MANBAL (mannosidase beta like)
- MBTPS2 (membrane bound transcription factor peptidase, site 2)
- MCF2L2 (MCF.2 cell line derived transforming sequence-like 2)
- MGST1 (microsomal glutathione S-transferase 1)
- NFAT5 (nuclear factor of activated T-cells 5)
- NKAIN3 (Na+/K+ transporting ATPase interacting 3)
- NRF1 (nuclear respiratory factor 1)
- PAX6 (paired box 6)
- PLCH2 (phospholipase C eta 2)
- PLEKHG3 (pleckstrin homology and RhoGEF domain containing G3)
- PLXDC2 (plexin domain containing 2)
- PPP3CB (protein phosphatase 3 catalytic subunit beta)
- RALA (RAS like proto-oncogene A)
- SF3B5 (splicing factor 3b subunit 5)
- SLC25A5 (solute carrier family 25 member 5)
- SLC26A1 (solute carrier family 26 member 1)
- SMARCD1 (SWI/SNF related, matrix associated, actin dependent regulator of chromatin, subfamily d, member 1)
- STAT1 (signal transducer and activator of transcription 1)
- STXBP3 (syntaxin binding protein 3)
- TBL1XR1 (transducin beta like 1X receptor 1)
- USO1 (USO1 vesicle transport factor)

Predicted targets, score 90 to 100 (13):
- SOS1 (SOS Ras/Rac guanine nucleotide exchange factor 1)
- RALYL (RALY RNA binding protein-like)
- RNF2 (ring finger protein 2)
- PPP2CB (protein phosphatase 2 catalytic subunit beta)
- GATD3AL2 (putative glutamine amidotransferase like class 1 domain containing 3A-like 2)
- GNAZ (G protein subunit alpha z)
- KDM6A (lysine demethylase 6A)
- NRP1 (neuropilin 1)
- RIMS2 (regulating synaptic membrane exocytosis 2)
- TPBG (trophoblast glycoprotein)
- UBE2N (ubiquitin conjugating enzyme E2 N)
- MAP7 (microtubule associated protein 7)
- FSHB (follicle stimulating hormone beta subunit)

Transcript models since retired from RefSeq, score 80 or more (36):
- XM_015292588
- XM_015292585
- XM_015282982
- XM_015277897
- XM_015282797
- XM_015286295
- XM_015290135
- XM_015280493
- XM_015284104
- XM_015282801
- XM_015282981
- XM_015275975
- XM_015298966
- XM_015286363
- XM_015290266
- XM_004943442
- XM_015288023
- XM_015282980
- XM_015282804
- XM_015295658
- XM_015282803
- XM_015282800
- XM_015288022
- XM_015298675
- XM_015292584
- XM_015278214
- XM_015282802
- XM_015275788
- XM_015277410
- XM_015292537
- XM_015278431
- XM_015290146
- XM_015286297
- XM_015275439
- XM_015286294
- XM_015292586
